# critical COVID-19

Organism: Drosophila melanogaster
Source: Alliance of Genome Resources disease annotations
Evidence codes: IEA electronic annotation

A COVID-19 that is characterized by the criteria for acute respiratory distress syndrome (ARDS), sepsis, septic shock, or other conditions that would normally require the provision of life sustaining therapies such as mechanical ventilation (invasive or non-invasive) or vasopressor therapy.

Associated genes (1):
- Toll-9 (Toll-9): marker via orthology, IEA based on TLR3 (Hsa)

Identifier: DOID:0081012
Synonyms: critical COVID19; critical SARS-CoV-2 infection
Parent terms: is a COVID-19
